non-syndromic X-linked intellectual developmental disorder 111
Mus musculus, Rat Genome Database disease ontology annotations

A non-syndromic X-linked intellectual disability characterized by different degrees of impaired intellectual development associated with motor, speech and behavioral impairments that has material basis in hemizygous or heterozygous mutation in the SLITRK2 gene on chromosome Xq27.

Identifier: DOID:0060929
Synonyms: SLITRK2-RELATED CONDITION; XLID111; X-Linked Intellectual Developmental Disorder 111
Parent terms: is a non-syndromic X-linked intellectual disability
Evidence codes: IAGP association of genotype and phenotype; ISO sequence orthology

Genes annotated directly (2):
- Slitrk2 (SLIT and NTRK-like family, member 2): IAGP from MouseDO; ISO from OMIM; ISO from ClinVar PMID:25741868
- Spta1 (spectrin alpha, erythrocytic 1): ISO from ClinVar PMID:25741868
